Organism: Mus musculus
Source: Enrichr library Tabula Muris
Set type: marker genes of a cell type
Resource: https://tabula-muris.ds.czbiohub.org/

Genes (91):
- Higd1b (HIG1 domain family, member 1B)
- Ccdc3 (coiled-coil domain containing 3)
- Mrgprf (MAS-related GPR, member F)
- Cox4i2 (cytochrome c oxidase subunit 4I2)
- Adap2 (ArfGAP with dual PH domains 2)
- Lrrc32 (leucine rich repeat containing 32)
- Tagln (transgelin)
- Olfml2a (olfactomedin-like 2A)
- Rgs5 (regulator of G-protein signaling 5)
- Gpr20 (G protein-coupled receptor 20)
- Wnt5b (WNT family member 5B)
- Grip2 (glutamate receptor interacting protein 2)
- Kcnj12 (potassium inwardly-rectifying channel, subfamily J, member 12)
- Aspn (asporin)
- Tmem200b (transmembrane protein 200B)
- Marveld1 (MARVEL (membrane-associating) domain containing 1)
- Mylk (myosin, light polypeptide kinase)
- Fbxl22 (F-box and leucine-rich repeat protein 22)
- Sh3bgr (SH3-binding domain glutamic acid-rich protein)
- Ddr2 (discoidin domain receptor family, member 2)
- Rbm24 (RNA binding motif protein 24)
- Gja4 (gap junction protein, alpha 4)
- Tbx18 (T-box18)
- Amigo2 (adhesion molecule with Ig like domain 2)
- Rbpms2 (RNA binding protein with multiple splicing 2)
- Tbx2 (T-box 2)
- Kcnk3 (potassium channel, subfamily K, member 3)
- Heyl (hairy/enhancer-of-split related with YRPW motif-like)
- Rnf152 (ring finger protein 152)
- Adamts14 (ADAM metallopeptidase with thrombospondin type 1 motif 14)
- Ednra (endothelin receptor type A)
- Hey2 (hairy/enhancer-of-split related with YRPW motif 2)
- Myl9 (myosin, light polypeptide 9, regulatory)
- Nkx6-1 (NK6 homeobox 1)
- Rgs4 (regulator of G-protein signaling 4)
- Kcnmb1 (potassium large conductance calcium-activated channel, subfamily M, beta member 1)
- Ano1 (anoctamin 1, calcium activated chloride channel)
- Nexn (nexilin)
- Myh11 (myosin, heavy polypeptide 11, smooth muscle)
- Gprc5c (G protein-coupled receptor, family C, group 5, member C)
- Pgf (placental growth factor)
- Kcne4 (potassium voltage-gated channel, Isk-related subfamily, gene 4)
- Pde3a (phosphodiesterase 3A, cGMP inhibited)
- Cspg4 (chondroitin sulfate proteoglycan 4)
- C1qtnf7 (C1q and tumor necrosis factor related protein 7)
- Coxfa4l2 (cytochrome c oxidase associated subunit FA4L2)
- Tgfb1i1 (transforming growth factor beta 1 induced transcript 1)
- Ntn4 (netrin 4)
- Fhl5 (four and a half LIM domains 5)
- Foxs1 (forkhead box S1)
- Hspb2 (heat shock protein family B (small) member 2)
- Asb2 (ankyrin repeat and SOCS box-containing 2)
- Pde1a (phosphodiesterase 1A, calmodulin-dependent)
- Crispld2 (cysteine-rich secretory protein LCCL domain containing 2)
- Rasl11a (RAS-like, family 11, member A)
- Sgca (sarcoglycan, alpha (dystrophin-associated glycoprotein))
- Rarres2 (retinoic acid receptor responder (tazarotene induced) 2)
- Slc19a1 (solute carrier family 19 (folate transporter), member 1)
- Palld (palladin, cytoskeletal associated protein)
- Slc38a11 (solute carrier family 38, member 11)
- Des (desmin)
- Wtip (WT1 interacting protein)
- Aoc3 (amine oxidase, copper containing 3)
- Filip1l (filamin A interacting protein 1-like)
- Pdlim3 (PDZ and LIM domain 3)
- Lmod1 (leiomodin 1 (smooth muscle))
- Rasl12 (RAS-like, family 12)
- Tpm2 (tropomyosin 2, beta)
- Pde5a (phosphodiesterase 5A, cGMP-specific)
- Myocd (myocardin)
- Myom1 (myomesin 1)
- Mustn1 (musculoskeletal, embryonic nuclear protein 1)
- Slc2a4 (solute carrier family 2 (facilitated glucose transporter), member 4)
- Nrip2 (nuclear receptor interacting protein 2)
- S1pr3 (sphingosine-1-phosphate receptor 3)
- Hrc (histidine rich calcium binding protein)
- Nfatc4 (nuclear factor of activated T cells, cytoplasmic, calcineurin dependent 4)
- Rrad (Ras-related associated with diabetes)
- Notch3 (notch 3)
- Cd248 (CD248 antigen, endosialin)
- Jph2 (junctophilin 2)
- Hspb7 (heat shock protein family B (small) member 7)
- C1s1 (complement component 1, s subcomponent 1)
- Atp2b4 (ATPase, Ca++ transporting, plasma membrane 4)
- Dhx58 (DExH-box helicase 58)
- Itga7 (integrin alpha 7)
- Npy1r (neuropeptide Y receptor Y1)
- Pdgfrb (platelet derived growth factor receptor, beta polypeptide)
- P2rx1 (purinergic receptor P2X, ligand-gated ion channel, 1)
- Sncg (synuclein, gamma)
- Pln (phospholamban)

Set: Brain Pericyte Brain Non-Microglia CL:2000043
